Organism: Homo sapiens
Source: miEAA, NPInter precursor

microRNAs (3):
hsa-mir-107, hsa-mir-6807, hsa-mir-98

microRNA set: MTND4P12
